cfa-miR-1836
Canis lupus familiaris, miRDB v6.0

Method: targets predicted by MirTarget, scored from 50 to 100; a score above 80 is most likely real

Predicted targets, score 80 to 90 (20):
ADAM12, CNBD1, CTBP2, FAXDC2, GALNT15, HMX2, NBN, NPHP3, PALS1, RBMX2, RFC1, SH3BP5, SLC2A13, SLC41A2, SLU7, SNX5, USP8, ZBTB4, ZNF133, ZNF654

Predicted targets, score 90 to 100 (5):
LDHA MBNL3 RNF13 SLC9C2 ZNF655

Transcript models since retired from RefSeq, score 80 or more (61):
XM_005618622, XM_005619519, XM_005619520, XM_005619521, XM_005619522, XM_005619523, XM_005619524, XM_005622029, XM_005623518, XM_005624347, XM_005624348, XM_005624349, XM_005625726, XM_005625959, XM_005626651, XM_005626654, XM_005634746, XM_005634747, XM_005634752, XM_005637820, XM_005638099, XM_005638100, XM_005638104, XM_005638106, XM_005638164,
XM_005638741, XM_005641825, XM_014106692, XM_014106693, XM_014106739, XM_014107200, XM_014107201, XM_014107203, XM_014107205, XM_014108886, XM_014108890, XM_014108891, XM_014109271, XM_014109278, XM_014109279, XM_014109280, XM_014109281, XM_014110647, XM_014110648, XM_014110649, XM_014110650, XM_014110651, XM_014110652, XM_014110861, XM_014110862,
XM_014113199, XM_014117393, XM_014117394, XM_014117779, XM_014117780, XM_014117781, XM_014117782, XM_014117783, XM_014117784, XM_535888, XM_848855
